Transcription factor: FOXH1 (forkhead box H1)
Species: Homo sapiens
Database: ChEA3 tissue library, ovary
Content: genes co-expressed with the factor in samples of this tissue

Co-expressed genes (300):
SCN4A, RASL10A, KNOP1P4, RP11-599B13.6, KCTD17, TANGO2, ABCF2P1, AC011530.4, GAPDHP54, CH507-154B10.3, IGHV3-65, CLIC1P1, TPRX2, RP13-580B18.2, PCDHGB3, PPP1R8P1, AC027612.4, SMIM10L2A, MYOT, ANKRD19P, CH17-333M13.1, AC019185.2, RBBP4P4, KIF17, DCAF5,
RXFP3, CDC42BPG, AC133965.1, OR7E136P, RP11-707O23.5, RAC1P5, AJ239321.3, RP11-108M12.2, MTND6P32, RP11-304C12.4, HIGD1AP9, RPL31P20, AC003002.4, RP11-109M19.4, EIF4EP4, MTND3P12, RP5-1099D15.1, RP11-260A9.1, RP11-810F22.1, ALG1L12P, C2orf92, RP11-525E9.1, RP11-1H15.1, RP11-12A20.7, RP11-752P2.1,
PCDHGA8, OR7E13P, RP11-478C6.2, CYCSP43, HLA-F, LYPLA2P3, MYBPC2, RPS15AP34, CTC-512J12.7, RP3-425P12.4, CACNG1, AC093166.3, RHEBP1, UBE2L2, ATP5F1AP4, RP11-588L15.1, KCNQ3, TRBV24-1, FUZ, RP11-397P13.6, ARMH4, RP11-157K17.5, ZNF541, TCTN2, RP11-1029M24.4,
OR7E7P, IFT43, PIN4P1, RP11-39E3.5, TRAV24, ROBO3, RP11-692E14.1, RP11-48O20.5, RP11-12A20.6, SNX18P13, GCNT7, OR7E128P, UQCC4, KIF28P, SRMP2, USP9YP3, HMGXB4, ZNF670, OR52E4, TRIM26BP, ADAM20P1, AL360294.1, RP11-301M17.1, RP11-288H12.3, STAG3L1,
RP11-758M4.3, CTD-2555K7.3, AC019181.3, ENTREP2, MPPED2, ZNF876P, AP000889.1, GASK1A, OR7A19P, DYNC1I2P1, ZFP41, CHRM4, ARGFXP2, C3orf49, OR5AW1P, EEIG1, RP3-511B24.5, TMEM81, RP11-680E19.2, CYP4F62P, DLEU7, KRT8P46, TRBV16, ICAM2, USP41P,
CIRSR, NUTM2G, CEND1, PNPLA1, ZNF454, FAM218A, PPM1AP1, TRBV5-7, RP11-20I23.1, RP11-4M23.7, WASH4P, SLC52A1, H3P26, PVRIG2P, RP11-145O15.2, MYF6, LAT, SPACA6, RP11-259P15.4, XXBAC-B562F10.11, RP11-598D12.4, RP11-322E11.1, ZNF395, WASHC1, CTD-2301A4.3,
SPDYE21, SYCP3, RP11-468H14.1, SPOCK3, ADAM33, AP006285.1, AP006285.2, RP11-374M1.10, CYP2D7, AC008155.1, CTD-2302E22.5, RP11-298A10.1, NAGK, IGKV1OR9-2, RP11-341D18.6, APELA, AC006262.11, PRSS27, TRBV15, RAB17, LRRTM4, ACKR5, GAPDHP21, STAG3L3, PHB1P15,
ZSCAN1, IRAK1BP1, KRT8P50, RP11-119F19.4, C8orf44, ITGA2B, CHST1, IRF4, TSPAN9, KDM6B, ANKRD60, FFAR1, RP5-890O15.3, ETDB, CTC-507E12.1, CELSR2, RAB1C, ATP7B, MAPKBP1, AZU1, DUS2, RP11-1236K1.8, IGHV3-62, RAB36, USP21,
AC245100.1, PIH1D2, AC092066.6, UBE2CP1, CSTF1, PHF2, RP11-712B9.6, KLHL32, CTD-2521M24.13, C2orf80, GAL3ST4, EHD3, DND1, AKR1E2, ZBTB9, CIMAP1A, GPANK1, RP11-228M15.1, CPEB4, POLR2MP1, RP11-384K6.6, NPM1P23, KDF1, MECP2, NSUN2,
CCDC186, NSUN5P1, CSNK1E, RPS10P2, LYAR, ZNF833P, RP11-466F5.6, LA16C-60H5.7, MSLNL, SLC67A1-AS, RP13-585F24.1, LL22NC03-80A10.11, ZNF365, UBE2V1P1, TAS2R46, XBP1P1, POLR2A, ZNF589, RCC2P4, RP1-102G20.2, ANO7L1, KCMF1, PROX2, SBF1P1, SULT1A3,
PNMA3, RP11-133N21.7, PEX11G, ELL3, TTBK1, CSPG4P13, COL16A1, IFITM4P, RP11-809H16.3, RP11-144O23.8, SFXN2, JAG2, CBLN4, NNAT, RP11-5N11.1, TBC1D17, RPS18P9, PTCHD1, TTLL10, RP11-4K3__A.3, CDV3P1, AMMECR1LP1, PLA2G4E, SAXO5, RP11-346E8.1,
GBP6, KRT17P1, RP11-75A9.1, SLC23A1, ALKBH4, RUNDC3B, PXMP4, SLC35E2A, CTC-479C5.12, RP4-620E11.4, PDP2, IGFL3, TDRD12, PPP1R12B, FMO5, SIT1, ARHGEF10, DASS-23B5.1, PCDH1, MST1L, BRD1, NUP62, AC130360.8, REP15, PIGL
